Gene set: NuA4/Tip60 HAT complex
Species: Homo sapiens
Database: Harmonizome dataset CORUM Protein Complexes
Link: http://mips.helmholtz-muenchen.de/genre/proj/corum/complexdetails.html?id=528
Set type: protein complex
Association: protein-protein complex associations from curated complexes
Measurement: association by literature curation

Genes (17):
- ACTL6A (actin like 6A)
- BRD8 (bromodomain containing 8)
- DMAP1 (DNA methyltransferase 1 associated protein 1)
- EP400 (E1A binding protein p400)
- EPC1 (enhancer of polycomb 1)
- EPC2 (enhancer of polycomb 2)
- ING3 (inhibitor of growth family member 3)
- KAT5 (lysine acetyltransferase 5)
- MEAF6 (MYST/Esa1 associated factor 6)
- MORF4L1 (mortality factor 4 like 1)
- MORF4L2 (mortality factor 4 like 2)
- MRGBP (MRG domain binding protein)
- RUVBL1 (RuvB like AAA ATPase 1)
- RUVBL2 (RuvB like AAA ATPase 2)
- TRRAP (transformation/transcription domain associated protein)
- VPS72 (vacuolar protein sorting 72 homolog)
- YEATS4 (YEATS domain containing 4)
